adult fruitless M neuron
Drosophila melanogaster, Alliance of Genome Resources curated wild-type expression

Adult fruitless neuron with its cell body superficial to the ventral medulla and local arborization in the medulla (Yu et al., 2010).

Identifier: FBbt:00110477
Synonyms: adult fru-M neuron; adult fruitless M1 neuron; fru-M
Parent terms: is a adult optic lobe neuron; is a fruitless expressing neuron

Genes expressed here (1):
- fru (fruitless): (adult stage, in situ reporter) PMID:24440391; (adult stage, in situ reporter) PMID:18786359; 2 more
